Transcription factor: Prdm8 (PR domain containing 8)
Species: Mus musculus
Database: TFLink, small- and large-scale evidence

Targets (1):
- Cdh11 (cadherin 11)
